GOBP_PROTEIN_ACETYLATION
Mus musculus, MSigDB 2026.2.Mm, GO biological process

protein acetylation

Exact source: GO:0006473

Members (55):
Bloc1s1, Ep300, Bmal1, Abcb1b, Por, Sphk1, Kat2a, Atat1, Hdac6, Pml, Nat8f1, Kat7, Naa60, Klf15, Shh, Naa20, Hint2, Hdac2, Nfe2, Dip2a, Nat8f2, Naa50, Sirt1, Clock, Ankrd11,
Kat6a, Abcg2, Nat10, Slc39a13, Kat5, Nat8f5, Esco2, Ing4, Bag6, Xbp1, Gtf2b, Fcor, Kat2b, Nat8, Naa80, Naa11, Nat8f4, Crebbp, Dscc1, Aanat, Arid5a, Smo, Dip2b, Kif3a, Nupr1,
Sirt3, Ing5, Cep295, Esco1, Smc5
